Organism: Homo sapiens
Source: Harmonizome dataset GeneRIF Biological Term Annotations
Set type: biological term
Association: gene-biological term associations from literature-supported statements describing functions of genes
Measurement: association by literature curation

Genes (7):
DBF4 FDFT1 FDPS GAPDH MAPK1 PROC PTH

Gene set: bisphosphonates
